# pharyngeal pumping increased WBPhenotype:0000018

Organism: Caenorhabditis elegans
Source: WormEnrichr library Phenotypes WormBase 2018
Set type: genes associated with a phenotype

Genes (9):
- aak-1 (5'-AMP-activated protein kinase catalytic subunit alpha-1)
- aak-2 (5'-AMP-activated protein kinase catalytic subunit alpha-2)
- apl-1 (Amyloid-beta-like protein)
- exp-2 (BTB domain-containing protein)
- feh-1 (Amyloid beta A4 precursor protein-binding family B member 2-like;Protein Fe65 homolog)
- kqt-3 (Potassium voltage-gated channel subfamily KQT member 1)
- mdf-2 (HORMA domain-containing protein;Mitotic spindle assembly checkpoint protein MAD2A)
- mod-5 (Transporter)
- uaf-1 (Splicing factor U2AF 65 kDa subunit)
